Organism: Mus musculus
Source: miEAA, miRTarBase mature

microRNAs (1):
mmu-miR-26a-5p

microRNA set: Gsr
